SAMD3
Homo sapiens, miEAA, NPInter mature

microRNAs (3):
- hsa-miR-7-2-3p
- hsa-miR-543
- hsa-miR-185-3p
